GO term: phagophore assembly site membrane
Species: Caenorhabditis elegans
Database: Gene Ontology annotations
Description: A cellular membrane associated with the phagophore assembly site.
Identifier: GO:0034045
Synonyms: PAS membrane
Parent terms: is a membrane; part of phagophore assembly site
Child terms with annotated genes: extrinsic component of phagophore assembly site membrane (1)
Aspect: cellular component
Evidence codes: IBA biological aspect of ancestor; IEA electronic annotation; ISS sequence or structural similarity; NAS non-traceable author statement

Genes annotated directly (7):
- atg-9 (Autophagy-related protein 9): located in, IEA
- epg-6 (Ectopic P granules protein 6): is active in, IBA | located in, IEA
- atg-16.1 (Autophagic-related protein 16.1): is active in, IBA | located in, NAS PMID:24185444
- atg-16.2 (Autophagic-related protein 16.2): is active in, IBA | located in, NAS PMID:24185444
- lgg-3 (Ubiquitin-like protein atg-12): is active in, IBA | located in, NAS PMID:24185444; IEA
- atg-5 (Autophagy-related protein 5): is active in, IBA | located in, NAS PMID:24185444; IEA
- atg-2 (Autophagy-related protein 2): located in, ISS; IEA

Genes annotated directly: is active in, IBA (5):
- unc-51 (Serine/threonine-protein kinase unc-51)
- T07F12.4 (Protein kinase domain-containing protein)
- Y105C5A.24 (Protein kinase domain-containing protein)
- atg-18 (Autophagy-related protein 18)
- epg-7 (Autophagy-related protein 11 C-terminal domain-containing protein)

Complexes and other annotated entities (3):
- atg-5-atg-12-atg-16.1 complex: located in, NAS PMID:24185444
- atg-5-atg-12-atg-16.1-atg-16.2 complex: located in, NAS PMID:24185444
- atg-5-atg-12-atg-16.2 complex: located in, NAS PMID:24185444

Further genes annotated to more specific terms (1):
epg-8
